microRNA: hsa-miR-520a-5p
Species: Homo sapiens
Database: ENCORI (starBase), predicted sites supported by Argonaute CLIP-seq

Targets (1572):
AAK1, ABAT, ABCA2, ABCA3, ABCC10, ABHD14B, ABHD2, ABI2, ABL1, ABL2, ABLIM1, ABRAXAS2, AC010132.3, AC012213.5, AC048338.1, AC068831.6, AC073610.1, AC118553.2, AC244197.3, ACADSB, ACADVL, ACAP2, ACBD3, ACKR3, ACTN4,
ACTR2, ACTR3, ACVR2B, ADAM19, ADAR, ADAT1, ADCY1, ADGRB3, ADGRL1, ADH5, ADI1, ADIPOR1, ADIPOR2, ADNP, ADPGK, AEBP2, AFF4, AGAP3, AGFG1, AGFG2, AGO1, AGPAT3, AJUBA, AK5, AKIRIN1,
AKT2, AL109827.1, AL135905.2, AL157392.5, AL157935.2, AL162417.1, AL445685.3, ALCAM, ALDH3A2, ALG10, ALG10B, ALG8, ALMS1, ALPK3, ALPL, AMD1, AMFR, AMMECR1, AMMECR1L, AMOT, AMOTL1, ANKFY1, ANKRD17, ANO6, ANO7,
ANTXR2, AP1G1, AP2M1, APAF1, APEH, APLN, APLP2, APOL6, APPBP2, AQP3, AR, AREL1, ARF3, ARF6, ARFGAP2, ARFGEF2, ARHGAP1, ARHGAP11A, ARHGAP35, ARHGEF12, ARHGEF17, ARHGEF3, ARHGEF6, ARHGEF7, ARID3A,
ARIH2, ARK2N, ARL1, ARL10, ARL4D, ARL5B, ARL6IP1, ARL6IP5, ARL8A, ARNT, ARRDC4, ASAP1, ASAP2, ASXL1, ATAD5, ATF2, ATG101, ATG16L1, ATMIN, ATP11B, ATP1A1, ATP1A2, ATP1B1, ATP2A2, ATP2B4,
ATP5F1D, ATP6V0A2, ATP6V0E2, ATP6V1B2, ATP6V1H, ATPAF1, ATRN, ATXN1, ATXN7, AUNIP, AXIN1, B4GALT5, B4GAT1, BACE2, BACH1, BAG3, BAG4, BAX, BAZ2A, BBS4, BCAM, BCAT1, BCL2L1, BCL2L13, BCL2L2-PABPN1,
BCL3, BCL7A, BCL7B, BIRC2, BIRC5, BLCAP, BLOC1S5, BLOC1S5-TXNDC5, BLTP2, BMPR2, BPNT1, BPNT2, BRD4, BRWD3, BSDC1, BSG, BSN, BST2, BTF3L4, BTG2, BTN2A1, BTN3A2, BTRC, BUB3, C14orf119,
C14orf132, C1QTNF5, C2orf68, C3orf38, C3orf52, C4orf46, C6orf120, C6orf62, C7orf25, CA12, CA5B, CACUL1, CAD, CALM2, CAMK2G, CAMK4, CAMSAP1, CANT1, CANX, CAPRIN2, CARNMT1, CASC3, CASD1, CASP7, CAV2,
CBFB, CBL, CBX6, CC2D1A, CCDC117, CCDC120, CCDC14, CCDC186, CCDC43, CCDC71L, CCDC88A, CCDC91, CCL22, CCN4, CCND1, CCPG1, CCSAP, CCT3, CD109, CD46, CD93, CDC25B, CDC42EP4, CDC42SE1, CDC73,
CDCA7, CDH1, CDH11, CDH5, CDK13, CDK14, CDK2AP1, CDK2AP2, CDK6, CDK9, CDKN1A, CDKN2A, CDKN2B, CDON, CDR2L, CDS2, CDV3, CELF1, CELF2, CELSR2, CENPA, CENPN, CENPT, CERCAM, CERK,
CERS6, CFAP20, CFL2, CGN, CHCHD3, CHD1, CHD4, CHFR, CHIC1, CHKA, CHLSN, CHMP4B, CHMP7, CHRNB2, CHST3, CHTF8, CIAPIN1, CITED2, CKAP2, CKMT1B, CLASP1, CLCN5, CLDN1, CLDN3, CLEC16A,
CLNS1A, CLSTN3, CLU, CMBL, CNBP, CNOT1, CNOT2, CNOT8, CNOT9, CNR1, COA4, COL12A1, COL5A1, COL5A2, COL6A2, COL6A3, COLGALT1, COPB2, COPS7A, COPS8, COX10, COX7A2L, COX7C, COXFA4L3, CPEB3,
CPNE1, CREB3L2, CREBZF, CRKL, CROT, CRTC2, CS, CSDE1, CSF1, CSNK1A1, CSRNP1, CSRP1, CTBP1, CTDSPL, CTDSPL2, CTIF, CTNNA1, CUX1, CYB561, CYB561D1, CYB5B, CYC1, CYCS, CYP3A5, CYREN,
CYTH3, DAB2, DAG1, DAP, DAP3, DAZAP1, DAZAP2, DCAF10, DCAF12, DCAF15, DCAF7, DCAF8, DCHS1, DCLRE1B, DCP1A, DCP2, DCUN1D1, DCUN1D4, DDAH1, DDI2, DDR2, DDX17, DDX21, DDX3X, DDX3Y,
DDX6, DEDD, DEF8, DEK, DENND11, DENND1A, DENND4B, DERPC, DGCR2, DGCR8, DGKQ, DHCR24, DHX33, DIAPH1, DIDO1, DIPK1B, DIXDC1, DLG1, DLX4, DMAC2L, DNAAF10, DNAJB1, DNAJC11, DNAJC30, DNMT1,
DOCK5, DOCK9, DPF2, DPH3, DPM2, DPY30, DST, DTD2, DTNBP1, DTX3L, DUS4L-BCAP29, DUSP16, DUSP3, DUSP6, DYNC1LI1, DYNC1LI2, DYNLL2, E2F7, EDC3, EDEM1, EDEM3, EEF1AKMT3, EEIG1, EEIG2, EFHD2,
EFNB2, EFTUD2, EHBP1, EHD2, EHD4, EI24, EIF1AX, EIF2AK2, EIF3B, EIF4A1, EIF4G1, EIF5A, EIF5AL1, EIF6, ELAVL1, ELAVL3, ELF3, ELK4, ELL2, ELOVL2, ENAH, ENOPH1, ENTPD4, ENTPD6, ENTREP3,
EPHA2, EPHA3, EPHA4, EPS15, EPS8L2, ERBB2, EREG, ERGIC1, ERI2, ERLIN1, ERO1A, ERRFI1, ESAM, ESF1, ESPL1, ESR1, ESS2, ETNK1, ETV5, EVC, EXTL3, F2R, FADS1, FADS2, FAF2,
FAM117B, FAM124B, FAM168A, FAM168B, FAM171A1, FAM171B, FAM174B, FAM219A, FAM219B, FAM32A, FAM53C, FANCF, FAR1, FASN, FAT1, FBLN2, FBXL12, FBXL18, FBXO21, FBXO28, FBXO31, FBXO32, FBXO46, FBXO7, FBXW11,
FDFT1, FEM1B, FGFRL1, FHL1, FIGNL2, FKBP14, FKBP5, FKBP9, FKRP, FKTN, FLII, FLT4, FN1, FNBP1, FOSL2, FOXC1, FOXK1, FOXK2, FOXO3, FOXP1, FOXP2, FOXRED1, FRMD4A, FRS2, FSTL1,
FUS, FUT1, FUT4, FXR1, FZD1, FZD4, FZR1, G3BP1, GABARAPL2, GAK, GALNT1, GALNT10, GANAB, GART, GATA2, GATA3, GCC1, GCLC, GCNT2, GDF11, GDI2, GFAP, GGA2, GHITM, GINS2,
GINS4, GIT1, GJA1, GJC1, GLIPR2, GLMP, GLUL, GLYR1, GMNN, GNA13, GNAI2, GNAI3, GNAS, GNB2, GNB4, GNB5, GNL3L, GNPNAT1, GOLGA2, GOLGA3, GOLT1B, GOSR1, GOSR2, GOT2, GPAM,
GPC1, GPC4, GPCPD1, GPR107, GPR157, GPRC5A, GPSM2, GPX8, GRAMD2B, GRIA2, GRIPAP1, GSE1, GSK3B, GTF3C1, GTF3C4, GTPBP3, GTPBP4, GUK1, GXYLT1, GYS1, H1-0, H2AX, H2AZ2, H3-3B, H6PD,
HACD2, HACE1, HBEGF, HCFC1, HDAC7, HDGF, HEATR6, HELZ, HGSNAT, HIF1AN, HIPK2, HIPK3, HMG20A, HMGA1, HMGB3, HMGCL, HMGCR, HMGCS1, HMOX1, HNRNPA0, HNRNPA3, HNRNPF, HNRNPK, HNRNPU, HNRNPUL1,
HOXA5, HOXB13, HOXB7, HOXD10, HS2ST1, HSP90AA1, HSPA13, HSPA9, HYCC1, HYCC2, IBTK, ICMT, IDE, IDS, IER5, IFFO1, IFNAR1, IFNLR1, IFT43, IGF1R, IGF2BP2, IGFBP5, IKBKB, IL18R1, IL1R1,
IL24, ILF2, ILF3, ILRUN, ING5, INIP, INPP5K, INSR, INTS14, IP6K1, IPMK, IPO5, IPO7, IPO8, IPO9, IPPK, IQGAP3, IRF4, IRGQ, IRS1, IRS2, ITCH, ITGA11, ITGA2, ITGA3,
ITGA4, ITGA5, ITPKB, ITPRIPL2, IVD, JAGN1, JDP2, JPH4, JPT2, KANSL3, KBTBD2, KCNC1, KCNC4, KCND3, KCNJ2, KCNJ9, KCTD10, KCTD20, KCTD5, KDELR2, KDM4A, KDM7A, KHDC4, KIF13A, KIF1A,
KIF1C, KIF3B, KIF5C, KIT, KITLG, KLB, KLF11, KLF12, KLF13, KLF16, KLHDC10, KLHL5, KMT2A, KMT2C, KMT2D, KMT5C, KPNA1, KPNA6, KRT7, LAMC1, LAMP1, LAMTOR3, LARP1, LAS1L, LASP1,
LAT2, LBH, LBR, LCLAT1, LDLR, LETM1, LFNG, LHFPL2, LHX4, LIFR, LIMD1, LIN28B, LMBR1, LMNA, LMNB1, LMNB2, LPAR1, LPGAT1, LRP1, LRP10, LRP6, LRRC14, LRRC20, LRRC8A, LSM11,
LSM12, LSS, LTN1, LUZP1, LYPLA1, LYRM7, LYSMD2, MAFG, MAGI3, MAK16, MAN1A1, MAP1B, MAP2K4, MAP2K7, MAPK1, MAPK14, MAPK1IP1L, MAPRE1, MAPRE2, MARK2, MB, MBNL2, MBNL3, MBP, MCFD2,
MCM10, MDM4, MECOM, MECP2, MED13L, MED24, MEGF9, MET, METTL16, METTL9, MEX3A, MFAP3, MFF, MFRP, MFSD12, MGAT4A, MICOS10, MICU1, MID1, MIDEAS, MIDN, MIOS, MKI67, MKNK2, MKX,
MLLT3, MMD, MME, MNX1, MON1B, MORC3, MORF4L1, MORF4L2, MPHOSPH6, MPHOSPH8, MPHOSPH9, MPZL1, MPZL2, MPZL3, MRAS, MRFAP1, MRGBP, MRPL18, MRPS25, MRPS27, MRS2, MSANTD3, MSANTD4, MSMO1, MTARC1,
MTCL2, MTERF1, MTHFSD, MTMR12, MTMR4, MTR, MTUS1, MXD3, MXD4, MYCL, MYCT1, MYDGF, MYLK, MYO5C, MYO9A, MYOF, N4BP1, NAA15, NAA40, NAA60, NADK, NAP1L1, NAP1L4, NAPB, NAV1,
NCAPG2, NCBP3, NCEH1, NCOA1, NCOA2, NCOA3, NCOR2, NCR3LG1, NCS1, NDRG2, NDRG4, NDUFA10, NDUFB6, NDUFC1, NECTIN2, NEDD4, NEK6, NEMP1, NEU3, NEURL1B, NEXN, NFASC, NFAT5, NFYA, NFYB,
NHLRC2, NHS, NHSL3, NIN, NKAPD1, NLK, NMD3, NME6, NMT1, NOS3, NPC1, NPTX1, NR2F6, NRIP1, NRSN2, NRXN1, NSD1, NT5DC3, NTN4, NUAK2, NUDCD1, NUFIP2, NUMA1, NUP133, NUP210,
OAS2, OGT, OLFM3, OLR1, ONECUT2, ORMDL3, OSTC, OTUD3, OTX1, OXCT1, OXSR1, OXTR, P4HA1, P4HA2, PA2G4, PABPN1, PADI2, PAFAH1B1, PAG1, PAK2, PALM2AKAP2, PALS1, PANK3, PAPSS1, PAWR,
PBRM1, PBX1, PBX3, PCGF5, PCID2, PCMTD1, PCNX1, PCNX4, PCSK1, PCSK9, PCYOX1, PDCD1LG2, PDE4DIP, PDHX, PDPN, PDPR, PDS5A, PDXK, PEA15, PEBP1, PEG10, PER1, PER3, PFKFB3, PFKM,
PFN2, PGAP1, PGF, PGRMC1, PHAX, PHC3, PHF12, PHF13, PHF6, PHLDA1, PHLDA3, PI15, PIAS3, PIGN, PIGS, PIGY, PIK3C2B, PIK3R1, PIKFYVE, PIM2, PIM3, PIP4K2B, PISD, PJA2, PKM,
PLAGL2, PLCG1, PLCL2, PLCXD3, PLEKHH1, PLIN3, PLXNA1, PMEPA1, PMM2, PNISR, PODXL, POFUT1, POGK, POGZ, POLR2L, POM121, POM121C, POR, POU2F2, POU3F3, PPA1, PPARA, PPIA, PPIF, PPIP5K2,
PPM1A, PPM1B, PPM1F, PPM1L, PPP1CC, PPP1R12B, PPP1R15B, PPP1R9B, PPP2R2C, PPP2R5A, PPP3R1, PPP6R1, PPP6R3, PPT1, PPTC7, PRC1, PRDM1, PREX1, PRKAA1, PRKAA2, PRKAB2, PRKAG1, PRKCE, PRKD3, PRND,
PRNP, PRP4K, PRPF18, PRPF4, PRPS1, PRR5L, PRTG, PRXL2C, PSMB7, PSMD1, PSME2, PSME4, PTEN, PTGER4, PTGR1, PTP4A1, PTP4A2, PTPN1, PTPN18, PTPN3, PTPRB, PTPRJ, PTPRU, PTS, PUM2,
PURA, PURB, PVR, PWWP3A, PYGB, PYGO2, PYURF, QARS1, QSER1, QTRT2, RAB10, RAB1B, RAB22A, RAB36, RAB3D, RAB3IP, RAC2, RAD23B, RALBP1, RALGDS, RANGAP1, RASA2, RASEF, RASGRP3, RASSF2,
RASSF8, RAVER2, RB1, RBBP5, RBFOX2, RBL1, RBM12, RBM14, RBM23, RBM26, RCAN2, RCHY1, RCN1, RCN2, RCOR1, RDH10, RDX, REL, RELA, REPIN1, REPS2, RERE, RETREG1, RFC1, RFFL,
RFK, RFWD3, RGL1, RGS3, RGS4, RGS5, RHBDD1, RHBDD3, RHOBTB3, RHOF, RHOU, RIC8A, RIMKLB, RIMS4, RMP64, RND3, RNF114, RNF144A, RNF145, RNF168, RNF185, RNF213, RNF220, RNF38, RNF40,
RNF41, RPAP2, RPL28, RPL39, RPLP0, RPRD1A, RPS3, RPTOR, RPUSD3, RRAGD, RREB1, RRM2B, RRN3, RRP1B, RTL10, RTL6, RTL8B, RTL8C, RTN1, RUFY3, RYBP, RYK, S1PR1, SACS, SALL2,
SAR1A, SAR1B, SART3, SASH1, SBNO1, SC5D, SCAI, SCAMP2, SCAMP5, SCARB1, SCD, SCD5, SCOC, SCRN1, SCRT2, SDHAF1, SEC16A, SEC22C, SEC24C, SEC61A1, SECISBP2, SEH1L, SEL1L, SELENOI, SELENON,
SEMA5A, SEMA6B, SEMA7A, SENP5, SEPHS1, SEPHS2, SEPTIN11, SERAC1, SERINC3, SERP1, SERPINB2, SERTAD2, SESN1, SETD4, SETD5, SETD7, SETDB1, SEZ6, SEZ6L, SF3B2, SFMBT2, SFT2D2, SGK1, SGMS1, SGSM2,
SH3BP2, SH3BP5L, SH3PXD2A, SHISA5, SHOC2, SIGMAR1, SIK1, SIRPA, SIRT6, SKI, SLAIN2, SLC11A2, SLC1A2, SLC22A23, SLC25A10, SLC25A11, SLC25A22, SLC25A23, SLC25A24, SLC25A32, SLC26A11, SLC26A2, SLC26A6, SLC2A1, SLC2A4,
SLC30A1, SLC30A4, SLC30A7, SLC31A1, SLC35A2, SLC35A4, SLC35B4, SLC35F6, SLC36A1, SLC39A13, SLC39A14, SLC41A1, SLC44A1, SLC44A2, SLC46A1, SLC4A7, SLC5A3, SLC6A15, SLC6A9, SLC71A1, SLC71A2, SLC7A1, SLC7A2, SLC7A5, SLC7A6,
SLC9A6, SLMAP, SLU7, SMAD1, SMAD5, SMARCA1, SMARCA5, SMC1A, SMIM3, SMPD4, SMURF2, SNAP47, SNRK, SNRNP27, SNTB2, SNX1, SNX13, SNX27, SNX5, SOBP, SOCS1, SOCS2, SOCS4, SON, SORBS3,
SORL1, SOWAHA, SOWAHC, SOX11, SOX7, SP2, SP3, SPECC1L, SPEN, SPOCK1, SPOPL, SPP1, SPSB1, SPTBN1, SRC, SRGAP1, SRPK2, SRPRB, SRSF6, SRSF7, SSH1, SSH2, SSR1, SSR2, ST3GAL2,
ST6GAL1, ST6GALNAC6, STARD7, STAT2, STAT3, STEAP3, STK35, STK38, STK38L, STK4, STK40, STOM, STON1, STRBP, STT3A, STUB1, STX16, STX1A, STX3, STX6, SUDS3, SUN2, SURF4, SUZ12, SV2A,
SVIL, SVIP, SYNGR3, SYNJ2BP, SYNM, SYNPO, SYP, SZT2, TACC1, TACO1, TADA1, TADA2A, TAF11, TAF1D, TAF5L, TAF8, TAOK1, TAPT1, TARDBP, TARS1, TARS3, TASOR, TBC1D10B, TBC1D13, TBC1D14,
TBC1D16, TBC1D22B, TBC1D24, TBL1XR1, TBXA2R, TCAF1, TCEAL8, TCEANC2, TCERG1, TCF3, TCP1, TCP11L1, TCTN3, TDP2, TEAD1, TECPR2, TENT5A, TEX261, TFAM, TFCP2, TFDP1, TFF3, TFPI, TGFBR2, TGFBR3,
TGOLN2, TGS1, THBS1, THOC5, THOP1, THRB, THY1, TICRR, TIMCC, TIMM23, TIMP2, TJAP1, TM2D3, TMBIM1, TMBIM6, TMCC1, TMED9, TMEM106C, TMEM123, TMEM143, TMEM170A, TMEM177, TMEM209, TMEM242, TMEM245,
TMEM268, TMEM33, TMEM38B, TMEM41A, TMEM41B, TMEM65, TMEM97, TMOD2, TMOD3, TMPO, TMPPE, TNFRSF10B, TNFRSF11B, TNFRSF1A, TNKS, TNKS2, TNPO1, TNPO2, TNRC6A, TNRC6B, TNRC6C, TNS3, TOB2, TOMM20, TOMM70,
TOR1B, TP53, TP53INP1, TP53INP2, TPD52, TPGS2, TPM4, TPRA1, TPRG1L, TRAM2, TRAPPC10, TRIB1, TRIM2, TRIM25, TRIM33, TRIM37, TRIM59, TRNP1, TSC1, TSC22D4, TSKU, TSNAX, TSPAN13, TSPAN14, TSPAN3,
TSPAN5, TSPYL1, TSR1, TSR2, TTC5, TTF1, TTLL7, TTPAL, TUB, TUBB4A, TUBB6, TUBD1, TULP4, TWSG1, TXLNA, TXNDC12, TXNDC5, TXNDC9, TXNL4B, UACA, UAP1L1, UBA6, UBE2C, UBE2D2, UBE2G2,
UBE2L3, UBE2N, UBE4A, UBFD1, UBN1, UBP1, UBQLN1, UBQLN4, UBR7, UBTD2, UBXN4, UFC1, UFM1, UGGT1, ULK1, UMPS, UNC119B, UNC13A, UNC13B, UNKL, UQCR11, UQCRQ, USF3, USP13, USP16,
USP22, USP25, USP31, USP36, USP47, USP54, UTP25, VAPB, VAT1, VCP, VGLL3, VMA21, VPS26B, VPS26C, VPS33A, VPS54, VTI1A, VTI1B, WARS1, WASHC4, WBP11, WBP1L, WBP2, WDFY3, WDR1,
WDR26, WDR33, WDR48, WDTC1, WFS1, WIPF2, WIZ, WRAP73, WSB1, XIAP, YIPF6, YKT6, YOD1, YTHDF3, YWHAG, YWHAH, YWHAZ, YY1, ZBTB24, ZBTB33, ZBTB34, ZBTB6, ZC3H15, ZC3HAV1, ZCCHC14,
ZCCHC2, ZCCHC24, ZDHHC18, ZDHHC3, ZDHHC6, ZER1, ZFP36L1, ZFP36L2, ZFP91, ZFYVE26, ZMIZ1, ZMYM4, ZMYND11, ZNF12, ZNF177, ZNF200, ZNF207, ZNF24, ZNF263, ZNF275, ZNF276, ZNF282, ZNF317, ZNF362, ZNF445,
ZNF460, ZNF507, ZNF512, ZNF516, ZNF518A, ZNF559-ZNF177, ZNF584, ZNF627, ZNF644, ZNF664, ZNF689, ZNF772, ZNF775, ZNF783, ZNF827, ZNRF2, ZRANB2, ZSCAN12, ZXDA, ZXDB, ZXDC, ZYG11B
